PHKG1 (phosphorylase kinase catalytic subunit gamma 1)
Homo sapiens, KEA3, HIPPIE library

Content: binding partners from HIPPIE

Interacting proteins (11):
- PPP1CA (protein phosphatase 1 catalytic subunit alpha)
- UBE3A (ubiquitin protein ligase E3A)
- PICALM (phosphatidylinositol binding clathrin assembly protein)
- PYGL (glycogen phosphorylase L)
- PPP1CB (protein phosphatase 1 catalytic subunit beta)
- PPP1CC (protein phosphatase 1 catalytic subunit gamma)
- CTRC (chymotrypsin C)
- PHKG2 (phosphorylase kinase catalytic subunit gamma 2)
- MAPT (microtubule associated protein tau)
- PPP1R3A (protein phosphatase 1 regulatory subunit 3A)
- PHKG1 (phosphorylase kinase catalytic subunit gamma 1)
